PD182833
Homo sapiens, Probes & Drugs

Targets (11):
- HDAC8 (histone deacetylase 8): biochemical pActivity 7.22; cellular pActivity 5.12
- HDAC6 (histone deacetylase 6): biochemical pActivity 7.22; cellular pActivity 5.12
- HDAC7 (histone deacetylase 7): biochemical pActivity 7.22; cellular pActivity 5.12
- HDAC10 (histone deacetylase 10): biochemical pActivity 7.22; cellular pActivity 5.12
- HDAC1 (histone deacetylase 1): biochemical pActivity 7.22; cellular pActivity 5.12
- HDAC11 (histone deacetylase 11): biochemical pActivity 7.22; cellular pActivity 5.12
- HDAC9 (histone deacetylase 9): biochemical pActivity 7.22; cellular pActivity 5.12
- HDAC2 (histone deacetylase 2): biochemical pActivity 7.22; cellular pActivity 5.12
- HDAC4 (histone deacetylase 4): biochemical pActivity 7.22; cellular pActivity 5.12
- HDAC3 (histone deacetylase 3): biochemical pActivity 7.22; cellular pActivity 5.12
- HDAC5 (histone deacetylase 5): biochemical pActivity 7.22; cellular pActivity 5.12
